Axolemma
Homo sapiens, Enrichr library Jensen COMPARTMENTS

Set type: proteins located in a subcellular compartment
Resource: http://compartments.jensenlab.org/

Genes (12):
- KCNC2 (potassium voltage-gated channel subfamily C member 2)
- CNTNAP2 (contactin associated protein 2)
- MAPK8IP3 (mitogen-activated protein kinase 8 interacting protein 3)
- SPTBN1 (spectrin beta, non-erythrocytic 1)
- EPB41L3 (erythrocyte membrane protein band 4.1 like 3)
- ANK1 (ankyrin 1)
- MYO1D (myosin ID)
- SLC1A2 (solute carrier family 1 member 2)
- KCNJ11 (potassium inwardly rectifying channel subfamily J member 11)
- KCNH1 (potassium voltage-gated channel subfamily H member 1)
- ROBO2 (roundabout guidance receptor 2)
- NRG1 (neuregulin 1)
